GOCC_MOTILE_CILIUM
Homo sapiens, MSigDB 2026.2.Hs, GO cellular component

motile cilium

Exact source: GO:0031514

Members (346):
ABHD2 ACTA2 ACTL7A ADAM15 ADAM32 ADCY10 ADGB AK1 AK2 AK7 AK8 AK9 AKAP3 AKAP4 ANXA1 ARL13A ARL13B ATG16L1 ATP1A1 ATP1A4 ATP1B1 ATP1B3 ATP2B4 BBOF1 BBS1
BBS2 BBS4 BRWD1 C11orf42 CABCOCO1 CABS1 CABYR CALM1 CALM2 CALM3 CAMSAP3 CATSPER1 CATSPER2 CATSPER3 CATSPER4 CATSPERB CATSPERD CATSPERE CATSPERG CATSPERH CATSPERQ CATSPERT CATSPERZ CBY1 CBY3
CCDC146 CCDC172 CCDC181 CCDC34 CCDC38 CCDC39 CCDC40 CCDC42 CCR6 CD24 CD52 CEP20 CEP89 CETN1 CETN2 CFAP100 CFAP107 CFAP119 CFAP126 CFAP141 CFAP144 CFAP161 CFAP20 CFAP206 CFAP210
CFAP221 CFAP251 CFAP276 CFAP300 CFAP36 CFAP43 CFAP44 CFAP45 CFAP52 CFAP53 CFAP57 CFAP58 CFAP61 CFAP65 CFAP68 CFAP69 CFAP70 CFAP73 CFAP74 CFAP77 CFAP90 CFAP91 CFAP95 CFAP99 CIBAR1
CIMAP1A CIMAP1B CIMIP2A CIMIP2C CIMIP4 CLPSL2 CLXN CNBD2 CROCC CST11 CT55 CTSH CUL3 CYB5D1 DAAM1 DCDC2C DDX6 DEFB1 DLD DNAAF11 DNAAF19 DNAH1 DNAH10 DNAH11 DNAH12
DNAH14 DNAH17 DNAH2 DNAH3 DNAH5 DNAH6 DNAH7 DNAH8 DNAH9 DNAI1 DNAI2 DNAI4 DNAJB13 DNALI1 DNHD1 DRC1 DRC2 DRC3 DRC4 DRC5 DRC7 DRC8 DRC9 DRD2 DUSP21
DYDC1 DYNC2H1 DYNC2LI1 DYNLL2 DYNLT4 EFCAB6 EFCAB9 EFHB EFHC1 EFHC2 ENKUR EPPIN FHAD1 FLACC1 FSCB FSIP2 GABARAP GARIN2 GK2 GSTM3 HAVCR1 HIF1A HSP90AA1 HSPD1 HVCN1
HYAL3 HYDIN IFT172 IFT20 IFT27 IFT46 IFT52 IFT74 IFT81 IFT88 IL4I1 INTU IQUB IRGC KATNIP KCNU1 KIF2A KIF9 LDHA LDHC LINC02914 LRRC23 LRRC46 LYZL4 LYZL6
MAK MKKS MNS1 MORN5 MROH2B MYCBPAP NEK5 NHERF1 NME5 NME7 NME8 NPHP1 NSUN7 OAZ3 ODAD1 ODAD3 ODAD4 ODF1 ODF2 OFD1 OXCT2 PACRG PAFAH1B1 PCDH11Y PFKM
PGAM4 PGK2 PIERCE1 PIERCE2 PKD1 PKD2 PMFBP1 PPP3R2 PRKACA PSMA6 PTCHD3 QRICH2 RAP1A RHO RIBC1 RIBC2 RNF38 ROPN1 ROPN1B ROPN1L RPGR RSPH1 RSPH10B RSPH10B2 RSPH14
RSPH3 RSPH4A RSPH6A RSPH9 SAXO1 SAXO2 SAXO4 SCNN1A SEPTIN10 SEPTIN12 SEPTIN2 SEPTIN4 SEPTIN6 SEPTIN7 SLC22A14 SLC26A3 SLC26A6 SLC26A8 SLC9B1 SLC9B2 SLC9C1 SLIRP SORD SPA17 SPACA3
SPACA5 SPACA5B SPACA9 SPAG16 SPAG6 SPAG8 SPATA19 SPATA3 SPATA33 SPATA6 SPATA7 SPEF1 SPEF2 SPMIP10 SPMIP11 SPMIP6 SPMIP8 SPMIP9 SQSTM1 SSX1 STARD10 TACR1 TACR2 TACR3 TAS2R43
TBC1D21 TCP11 TCP11X1 TCP11X2 TEKT1 TEKT2 TEKT3 TEKT4 TEKT5 TEKTIP1 TEKTL1 TEX55 TLE6 TMEM217 TMEM232 TOMM20 TPPP2 TSGA10 TSSK1B TSSK3 TSSK4 TSSK6 TTC29 TTLL1 TTLL3
TTLL8 TUBA1A TUBA3D TUBB TUBB1 TUBB2A TUBB2B TUBB3 TUBB4A TUBB4B TUBB8 TXNDC2 UNC119B USP26 VDAC2 VPS13A WBP2NL WDR19 WDR54 WDR64 ZMYND12
